# arthropathy

Organism: Rattus norvegicus
Source: Rat Genome Database disease ontology annotations
Further genes annotated only to more specific terms: 1304
Evidence codes: ISO sequence orthology

A bone disease that is located in the joint.

Genes annotated directly (4):
- Tbx4 (T-box transcription factor 4): susceptibility, ISO PMID:15106123
- Ltf (lactotransferrin): ISO from CTD PMID:16640825
- Ids (iduronate 2-sulfatase): ISO from ClinVar PMID:10215411
- Ccn6 (cellular communication network factor 6): ISO PMID:10471507

Identifier: DOID:381
Synonyms: arthropathies; arthroses; Arthrosis; Infectious arthropathy; Joint Disease; joint diseases
Parent terms: is a bone disease; is a bone inflammation disease
Child terms with annotated genes: proximal symphalangism (2); Weill-Marchesani syndrome 2 (1); arthrogryposis multiplex congenita (118); progressive pseudorheumatoid arthropathy of childhood (1); hereditary arterial and articular multiple calcification syndrome (15); Frank-Ter Haar syndrome (1); spondyloarthropathy (68); primary hypertrophic osteoarthropathy (2); neurogenic arthropathy (3); ankylosis (42); synovitis (9); articular cartilage disease (2); hemarthrosis (5); arthritis (864); Hallux Rigidus (1); Synovial Chondromatosis (1); Joint Instability (346); Crystal Arthropathies (26); Arthralgia (47); Temporomandibular Joint Disorders (24); Contracture (52); nail-patella syndrome (2)
